CCDC152 (Homo sapiens): relations recorded in curated interaction databases

CCDC152 interacts with CDC37 (IntAct/BioGRID) [PMID 32296183]; FARS2 (IntAct/BioGRID) [PMID 32296183]; NTAQ1 (IntAct/BioGRID) [PMID 32296183]; PRKN (BioGRID) [PMID 35256949]; TXLNB (IntAct/BioGRID) [PMID 32296183].